# abnormal mineral level

Organism: Mus musculus (genes given as human orthologs)
Source: Harmonizome dataset MPO Gene-Phenotype Associations
Set type: phenotype
Association: gene-phenotype associations from phenotyping studies of knockout mice
Measurement: association by various assays depending on phenotype

any anomaly in the concentration of any inorganic substance that has importance in body functions (Mammalian Phenotype Ontology, MP_0000192)

Genes (282):
ABCB4, ACP2, ACSBG2, ACSL4, ACTR6, ACVR1B, ADD2, AKR1B1, ALAS2, ALDH16A1, ANK1, AP2A2, AP3D1, AP4E1, AR, ARID4A, ARRB2, ATOX1, ATP12A, ATP4A, ATP6V0A4, ATP7A, ATP7B, AVPR2, B2M,
B9D1, BABAM2, BAZ1B, BBS4, BCS1L, BRPF1, BSND, BTBD9, BTK, C1orf198, CACNA1S, CALCB, CAND2, CASQ2, CASR, CBS, CBX6, CCKBR, CD200, CEBPB, CLDN16, CLDN4, CLEC2D, CLN3, CLTRN,
COL4A5, COX19, CP, CRH, CSF1, CUL7, CYB561, CYBRD1, CYFIP2, CYP11A1, CYP11B1, CYP11B2, CYP24A1, CYP27B1, DBN1, DDHD1, DDOST, DNAJC19, DNASE2B, DSEL, DUSP4, EHD1, ENPP1, EPB41, EPB42,
EPO, ERFE, ETHE1, EXOC6, F10, FAM117B, FAM20C, FAM53B, FARSA, FBXL5, FBXO7, FGF23, FHL1, FOXP2, FOXP3, FPGS, FXN, FXYD4, GALC, GALNT3, GAR1, GAST, GATA1, GCM2, GFAP,
GIT2, GLMP, GNA11, GNAS, GPC5, GPRC6A, GPX3, GRHL3, GSE1, GUCA2B, HAMP, HBP1, HEPH, HFE, HJV, HK1, HMOX1, HMOX2, HNF4A, HP, HPX, HSD11B2, HSPA4L, HYAL2, IFT20,
IL10, IL6ST, IREB2, ITGB3, JAK1, JAK2, KCNE2, KCNJ1, KCNJ12, KCNK1, KCNN4, KDM7A, KEL, KL, KLF1, LIX1L, LOC102723475, LONRF3, LRP2, LTF, LYPD3, MAP3K1, MAPKAPK2, MC2R, MCF2L,
MED11, MEN1, MGAT2, MOCS2, MPZL3, MRAP2, MT3, MTA1, MTA3, MYBPC3, MYO10, MYO7A, MYSM1, NACAD, NDFIP2, NEDD4L, NFE2L2, NGFR, NHERF1, NPTN, NR3C2, PCMT1, PDE6B, PEDS1, PER2,
PHEX, PHOSPHO1, PHTF2, PICALM, PIK3C2A, PITPNM1, PITX3, PKLR, PLVAP, POU3F3, PPP3CA, PRDM4, PRDX2, PRKAG1, PRLR, PRNP, PTGER2, PTH, PTH1R, PTHLH, REN, RHAG, RHCE, RHCG, RNF7,
RPE65, RPL38, RRM2B, RXFP2, RYR1, SAG, SATB2, SCG5, SCGB1A1, SCNN1B, SCNN1G, SCO2, SECISBP2, SELENOP, SFRP1, SIRT2, SLC11A2, SLC12A1, SLC12A3, SLC13A1, SLC16A2, SLC20A2, SLC25A4, SLC26A1, SLC26A3,
SLC2A9, SLC30A7, SLC31A1, SLC34A1, SLC34A2, SLC34A3, SLC38A10, SLC39A2, SLC40A1, SLC4A1, SLC4A4, SLC5A2, SLCO1B3, SMYD2, SPIC, SPTA1, SPTB, STEAP3, STK39, SYTL1, TF, TFAP2B, TFR2, TFRC, TGFB1,
TK1, TM9SF4, TMEM68, TMPRSS6, TOX3, TRAF6, TRIB1, TRIM45, TRMT10A, TRPC3, TRPM6, TRPM7, TRPV5, TTC7A, TXNDC2, TXNIP, UMOD, UROS, USH1C, USP24, VDR, WDR37, WHRN, WNK1, WNK4,
WTAP, WWOX, XDH, XK, XPNPEP1, ZBTB20, ZNF175

Link: http://www.informatics.jax.org/searches/Phat.cgi?id=MP:0000192
